# adrenoleukodystrophy

Organism: Mus musculus
Source: Alliance of Genome Resources disease annotations
Evidence codes: IEA electronic annotation; TAS traceable author statement

A leukodystrophy that disrupts the breakdown of very-long-chain fatty acids resulting in progressive brain damage, failure of the adrenal glands and eventually death.

Associated genes (12):
- Acsbg1 (acyl-CoA synthetase bubblegum family member 1): marker via orthology, IEA based on ACSBG1 (Hsa) | implicated via orthology, IEA based on bgm (Dme), hll (Dme)
- Mmp10 (matrix metallopeptidase 10): marker via orthology, IEA based on MMP10 (Hsa)
- Acsbg3 (acyl-CoA synthetase bubblegum family member 3): implicated via orthology, IEA based on bgm (Dme), hll (Dme)
- Abcd1 (ATP-binding cassette, sub-family D member 1): implicated, TAS (Abcd1<tm1Kds>) PMID:9256488; TAS (Abcd1<tm1Kan>) PMID:9418970; TAS (Abcd1<tm1Ymd>) PMID:9126326; 2 more | implicated via orthology, IEA based on ABCD1 (Hsa), Abcd1 (Dme), PXA1 (Sce), PXA2 (Sce), abcd1 (Dre; IEA based on ABCD1 (Hsa)
- Mmp2 (matrix metallopeptidase 2): marker via orthology, IEA based on MMP2 (Hsa)
- Elovl1 (ELOVL fatty acid elongase 1): implicated via orthology, IEA based on Elovl7 (Dme)
- Acsbg2 (acyl-CoA synthetase bubblegum family member 2): implicated via orthology, IEA based on bgm (Dme)
- Mmp9 (matrix metallopeptidase 9): marker via orthology, IEA based on MMP9 (Hsa)
- Abcd2 (ATP-binding cassette, sub-family D member 2): implicated via orthology, IEA based on Abcd1 (Dme), PXA1 (Sce), PXA2 (Sce), pmp-4 (Cel)
- Abcd3 (ATP-binding cassette, sub-family D member 3): implicated via orthology, IEA based on PXA1 (Sce)
- Elovl7 (ELOVL fatty acid elongase 7): implicated via orthology, IEA based on Elovl7 (Dme)
- Timp1 (tissue inhibitor of metalloproteinase 1): marker via orthology, IEA based on TIMP1 (Hsa)

Shown not to apply (1):
- Acsbg1 : not implicated, TAS (Acsbg1<tm1Mld>) PMID:19167491

Further genes annotated to more specific terms (2):
Acox1, Pex5

Identifier: DOID:10588
Synonyms: Addison disease and cerebral sclerosis; ALD; ALD (adrenoleukodystrophy); Bronze Schilder disease; diffuse sclerosis; Encephalitis periaxialis concentrica
Parent terms: is a X-linked recessive disease; is a leukodystrophy; is a Metabolic Brain Diseases, Inborn; is a X-Linked Intellectual Developmental Disorders; is a Adrenal Insufficiency; is a peroxisomal disease
Child terms with annotated genes: peroxisomal acyl-CoA oxidase deficiency (1); peroxisome biogenesis disorder 2B (1)
